GO term: ribonucleoside binding
Species: Drosophila melanogaster
Database: Gene Ontology annotations
Description: Binding to a ribonucleoside, a compound consisting of a purine or pyrimidine nitrogenous base linked to ribose.
Identifier: GO:0032549
Parent terms: is a nucleoside binding
Aspect: molecular function
Evidence codes: IEA electronic annotation

Genes annotated directly (3):
- Polr3B (RNA polymerase III subunit B): enables, IEA
- Polr2B (RNA polymerase II subunit B): enables, IEA
- Polr1B (RNA polymerase I subunit B): enables, IEA
